Compound: sphingosine
Species: Homo sapiens
Database: DSigDB
Evidence: text mining of abstracts

Genes named with it (61):
- ABCA1 (ATP binding cassette subfamily A member 1): PMID 22115863, 20649568, 20056921, 22271589, 20066738, 20795791
- ACER2 (alkaline ceramidase 2): PMID 20068046, 20068046, 20207939, 19765607, 24708996
- AKR1B1 (aldo-keto reductase family 1 member B): PMID 19932089, 23139128, 20570726, 23113536, 23618389
- APP (amyloid beta precursor protein): PMID 24729344, 24682752, 21543615, 21543615, 23667698
- ASAH2 (N-acylsphingosine amidohydrolase 2): PMID 21613224, 20508814, 23601004, 22989909, 21088901, 22451680
- ATP8A2 (ATPase phospholipid transporting 8A2): PMID 22634604, 19899769, 24361901, 23638321, 21803151, 22105559
- AURKB (aurora kinase B): PMID 22535525, 24940775, 22277656, 21660956, 19899769, 23221504
- BBS9 (Bardet-Biedl syndrome 9): PMID 23563544, 24310230, 23968398, 22781205, 22538778, 24596158
- BCL2 (BCL2 apoptosis regulator): PMID 24682752, 22687777, 22524111, 19940275, 21625639, 24084691
- CASP3 (caspase 3): PMID 22393932, 21530485, 20935520, 23442976, 22687777, 21308747
- CASP9 (caspase 9): PMID 24023282, 22687777, 21660956, 23221504, 21519925
- CBX8 (chromobox 8): PMID 21398423, 22005413, 22005413, 23423838, 23939396, 21400505
- CDT1 (chromatin licensing and DNA replication factor 1): PMID 23168528, 23168528, 23168528, 24385389, 22949658, 20385104
- CERK (ceramide kinase): PMID 21148295, 19899769, 19765607, 22579669, 20919650, 21041721
- CERS2 (ceramide synthase 2): PMID 22539345, 23283968, 23283968, 23792024, 21455605, 20940143
- CERS5 (ceramide synthase 5): PMID 22539345, 22539345, 21148554, 21148554, 21062159, 21388949
- CLTB (clathrin light chain B): PMID 22935611, 22419465, 22023480, 24510621, 22990908, 22178746
- CTSA (cathepsin A): PMID 23722688, 24957371, 23563544, 20007186, 20301184, 22277656
- DDR2 (discoidin domain receptor tyrosine kinase 2): PMID 21544170, 22733311, 23083072, 24708996, 21493710
- DECR1 (2,4-dienoyl-CoA reductase 1): PMID 21199880, 21455022, 23314175, 21932365, 20883472, 23933064
- ENPP7 (ectonucleotide pyrophosphatase/phosphodiesterase 7): PMID 20071649, 21534545, 21544170, 20393874, 20393874
- EPHB2 (EPH receptor B2): PMID 19932089, 20634980, 22351749, 20938717, 23893239, 23437140
- GBA1 (glucosylceramidase beta 1): PMID 22072709, 24212238, 23883467, 23216108, 24639522, 24639522
- IL6 (interleukin 6): PMID 22985907, 22985907, 20360246, 24076635, 21864273, 22677645
- INS (insulin): PMID 22490865, 21628894, 24324439, 20360246, 22619219, 20568228
- LCN1 (lipocalin 1): PMID 19962171, 21548363, 23089133, 22393932, 22923732, 23881382
- LDHA (lactate dehydrogenase A): PMID 23057326, 23038012, 22710663, 21705677, 22312298
- MAPK3 (mitogen-activated protein kinase 3): PMID 22296759, 22733311, 22579669, 23987666, 21896638, 21896638
- MBTPS1 (membrane bound transcription factor peptidase, site 1): PMID 23563651, 20413455, 20696404, 23180825, 21297110, 20919652
- MCL1 (MCL1 apoptosis regulator, BCL2 family member): PMID 21768294, 20153728, 21625639, 20066738, 20795791
- MMVP1 (myxomatous mitral valve prolapse 1): PMID 20558741, 25050888, 23926298, 22105559, 21527515
- MTR (5-methyltetrahydrofolate-homocysteine methyltransferase): PMID 21339490, 22639011, 24728592, 20215115, 21159389, 24728597
- NELFCD (negative elongation factor complex member C/D): PMID 21145749, 24900444, 23454137, 23919244, 21728170, 22902832
- NPC1 (NPC intracellular cholesterol transporter 1): PMID 22607065, 22607065, 24235134, 23881911, 20056921, 21575932
- NSG1 (neuronal vesicle trafficking associated 1): PMID 20606403, 23458879, 22606352, 22970244, 21896638
- OPTN (optineurin): PMID 23066021, 20112046, 22710663, 24586752, 21733186
- PAPSS1 (3'-phosphoadenosine 5'-phosphosulfate synthase 1): PMID 24164513, 20846391, 21050755, 21940750, 21330371, 20370685
- PAPSS2 (3'-phosphoadenosine 5'-phosphosulfate synthase 2): PMID 21050755, 21330371, 22393932, 23290781, 25010828, 22137932
- PGP (phosphoglycolate phosphatase): PMID 21325072, 20066738, 21724910, 20883472, 24126464, 23987666
- PNPLA3 (patatin like domain 3, 1-acylglycerol-3-phosphate O-acyltransferase): PMID 21784858, 22677645, 21437908, 24473437, 24417945
- POLD4 (DNA polymerase delta 4, accessory subunit): PMID 20558741, 20498849, 22594559, 19576658, 23987666
- PPARG (peroxisome proliferator activated receptor gamma): PMID 21776459, 20097939, 21576349, 20335228, 24265321
- PRRT2 (proline rich transmembrane protein 2): PMID 20972263, 21304987, 21112948, 20977756, 23221613, 24095693
- PTK2B (protein tyrosine kinase 2 beta): PMID 21784858, 21705677, 22984457, 21392556, 20883472, 24376889
- RAC1 (Rac family small GTPase 1): PMID 22098666, 20956540, 21304987, 22606352, 23618389
- RHO (rhodopsin): PMID 20100817, 20393115, 20336662, 19797232, 21724910
- RNASEH2A (ribonuclease H2 subunit A): PMID 21530485, 21530485, 22271589, 24895737, 24895737
- S1PR2 (sphingosine-1-phosphate receptor 2): PMID 23106337, 23816565, 22277765, 21660960, 22960176, 23229546
- S1PR3 (sphingosine-1-phosphate receptor 3): PMID 22025214, 22277765, 22960176, 20128782, 21478479, 24281561
- SCD (stearoyl-CoA desaturase): PMID 21821952, 20936724, 22524111, 19913094, 21112948
- SLC25A20 (solute carrier family 25 member 20): PMID 21557879, 22524111, 19913094, 24895737, 21112948
- SMPD1 (sphingomyelin phosphodiesterase 1): PMID 24073281, 23650721, 20502000, 21335555, 21335555, 22454477
- SMPD2 (sphingomyelin phosphodiesterase 2): PMID 21544170, 19617631, 23114219, 24482684, 24872355, 23563670
- SMPD3 (sphingomyelin phosphodiesterase 3): PMID 23651497, 22945695, 22945695, 22945695, 19765607
- SOX3 (SRY-box transcription factor 3): PMID 24070864, 20071649, 23518908, 21457086, 24003275, 21613224
- SPTLC1 (serine palmitoyltransferase long chain base subunit 1): PMID 20920666, 21173150, 19965591, 22178746, 20712864
- SPTLC2 (serine palmitoyltransferase long chain base subunit 2): PMID 24348263, 23260625, 23066021, 24835950, 22615416, 20568228
- STAT3 (signal transducer and activator of transcription 3): PMID 22902832, 22314562, 21864273, 22606352, 20795791, 22970244
- TAOK1 (TAO kinase 1): PMID 22065582, 21307639, 24482684, 24586752, 22848628
- TNF (tumor necrosis factor): PMID 21148274, 20587518, 20498849, 20644167, 21756852, 21615590
- UGCG (UDP-glucose ceramide glucosyltransferase): PMID 21303904, 22372555, 23342165, 24194457, 23216108, 21500096
